Organism: Candida tropicalis MYA-3404
Source: Gene Ontology annotations
Aspect: molecular function
Evidence codes: IEA electronic annotation

Genes annotated directly: enables, IEA (6):
ALI1, CTRG_01700, CTRG_02400, CTRG_05431, CTRG_05824, FESUR1

GO term: NADH dehydrogenase (ubiquinone) activity
Catalysis of the reaction: NADH + ubiquinone + 5 H+(in) = NAD+ + ubiquinol + 4 H+(out).
Identifier: GO:0008137
Synonyms: ubiquinone reductase activity
Parent terms: is a NADH dehydrogenase activity; is a electron transfer activity; is a proton transmembrane transporter activity; is a oxidoreduction-driven active transmembrane transporter activity; is a oxidoreductase activity, acting on NAD(P)H, quinone or similar compound as acceptor; is a active monoatomic ion transmembrane transporter activity
